Compounds and their targets, DrugCentral
Organism: Mycolicibacterium smegmatis

novobiocin: DNULL gyrase subunit B (gyrB; pIC50 7.34; enzyme)
